Organism: Danio rerio
Source: ZFIN single-gene phenotypes, by affected structure or process
Aspect: biological process

Genes whose perturbation gives this phenotype (3):
- hoxb1a (homeobox B1a): (disrupted) WT + MO1-hoxb1a ZDB-PUB-070806-13
- prickle1b (prickle homolog 1b): (disrupted) WT + MO1-prickle1b + MO2-prickle1b ZDB-PUB-070806-13
- tdgf1 (teratocarcinoma-derived growth factor 1): (disrupted) tdgf1<tz257/tz257> ZDB-PUB-070122-31

Further genes annotated to more specific terms (2):
- appb (amyloid beta precursor protein b)
- fbxo5 (F-box protein 5)

Phenotype: rhombomere 4 development
The process whose specific outcome is the progression of rhombomere 4 over time, from its formation to the mature structure. Rhombomeres are transverse segments of the developing rhombencephalon. Rhombomeres are lineage restricted, express different genes from one another, and adopt different developmental fates. Rhombomeres are numbered in anterior to posterior order.
Identifier: GO:0021570
Parent terms: is a rhombomere development
Child terms with annotated genes: rhombomere 4 morphogenesis (2)
